NR2F2 (nuclear receptor subfamily 2 group F member 2) (part 7 of 8)
Homo sapiens, GTRD 20.06

Method: at least one ChIP-seq meta-cluster of the factor in the promoter, -1000 to +100 bp from the transcription start site

Bound genes, continued:
LMBRD2, AC026471.3, ENSG00000254518, RN7SL399P, CHMP1A, GLTP, MIR191, NTAQ1, CRISPLD1, PPP2R3A, RALGAPA2, ENSG00000249786, ENSG00000226961, MIR6856, ENSG00000260404, ENSG00000253917, LINC02620, FAM149DP, HSPA12B, AC013394.1, SCAMP2, PHLDA2, PCDH10, RGL2, ENSG00000264914,
AC111182.1, ENSG00000258159, EPHX2, GALNT11, MIR27A, TSR2, LARS2, GPR176, DRC1, RBM26, PNN, AK9, PTCD3, MAGOH, BRWD1, ENSG00000250770, ENSG00000218180, SYCP2, CCDC91, MIEF2, GGPS1, AL357558.1, MIR203B, RALGAPA1, ZNF292,
TERC, TBR1, HMGCL, MIR646, ABHD16A, LOC124900305, UBXN1, ENSG00000263366, ABHD17A, STT3A-AS1, PYDC1, TMX2, ENSG00000260340, TRAPPC1, DOK2, ENSG00000255139, C15orf61, RPS29P14, FNBP4, GUSBP5, ORC4, DGKD, CNOT8, SPATA25, MIR4706,
CD40, FAM89B, RNU6-1127P, SPDYA, FLYWCH1, AC084398.2, TMEM225B, EDC3, PPIA, ELAPOR2, KRT80, MLLT11, ATP6V1C1, ENSG00000230630, SAMTOR, EFNA1, TAGLN, ENSG00000226652, USP4, DCTN6-DT, SNORD58B, TMPRSS3, ZBED6, SCARNA17, ETV2,
PSMA4, TERF1, ENSG00000280904, OR52N4, SLIRP-OT1, SLC35E1, LOC101929073, CLASP2, EPS8, CCNT1, ENSG00000264630, INSIG2, SYNE3-AS1, ADAMTS16, ENSG00000253915, ENSG00000250655, VPS33B-DT, JAM3, SFT2D3, LINC02251, RAD9B, HMGCLL1, CCDC181, HEXA, TPST2,
INCENP, UTP11, ENSG00000265888, ABCG1, AMOTL1, ENSG00000260233, ENTPD3-AS1, TPTE2P7, CR559946.2, TMEM210, CASP2, RAB40B, ENSG00000241641, ARL5C, MIR5707, AC099552.3, RBM42, ATP6V0A1, RGPD8, VPS51P14, BMS1P4-AGAP5, KY, ZNF395, ENSG00000230807, ADSL,
RNU6-678P, OSER1-DT, POLN, MROH2B, INTS4, RNU6-1301P, FZD7, CNIH2, SNORD115-12, RUBCN, MIR1538, MIR5189, PDXP-DT, PIEZO2, ENSG00000244642, RSPH6A, RPL34, SCRN3, AKAIN1, ZNF596, DYNLL2, FGD6, ENSG00000249673, BORCS8, POU2AF1,
AC009152.1, ENSG00000277357, PWP1, B3GNTL1P2, ZNF230-DT, LMO4, SFMBT1, LUZP2, FAM193B, ZDHHC22, RUMY2, MYCNOS, PRDM16, STIL, LINC01291, GABRE, ATRN, CEP41, GAS6, ATG4A, RN7SL812P, ENSG00000204434, ENSG00000213025, RABGGTB, NPAP1,
KLHDC7B, PGK1, ENSG00000239413, EEF1A1P23, ENSG00000215900, ENSG00000271991, TRMT9B, AL356441.1, CDC20-DT, RCOR3, ENSG00000259354, ENSG00000237118, SNORA3C, AC004477.3, SLC2A4, LRRC3, PCNX2, C2, IQSEC1, CCDC102B, PRR5-ARHGAP8, NBPF19, ENSG00000275130, UTS2, EMSY-DT,
ZNF781, APH1A, NANOS1, RNGTT, DHX8, MIR7849, HNF4A, MPC2, SOX6, LOC105372710, AC005746.2, NRAV, ATP2A2, CNIH3-AS2, IRX4, REXO1, ENSG00000201458, PTCHD1, AC020656.1, TRIM47, NRK, CXXC4, SNORD45C, RIN3, DESI2,
WAPL-DT, PTPN7, APBA1, ENSG00000259059, MIR6768, ENSG00000275395, ENSG00000272772, SAGE1, SPINT1, USP34-DT, C1GALT1, TCP11, EEF1A1, RASD2, SLC39A8, PLA2G2D, MIR1301, RN7SL74P, ENSG00000272154, SCML4, PDCD11, ATP13A3, ENSG00000259475, LOC124901405, HMX1,
USP46, FBP1, PEG3, AL353801.1, ENSG00000283179, CLN5, AC092667.1, DCAF12, MGP, MYOM2, SRCAP, ACY1, ZDHHC1, IRF2BP2, CHILL1, LINC00869, VTN, F12, KLRC1, LINC02509, BISPR, SPAG17, LDB3, ACBD5, NR2F6,
PTGR1, ZFPM1, IQCH-AS1, HIST1H3B, KLF6, ZNF837, FBN1-DT, OCM, MBIP, AC124069.1, NUP50-DT, UIMC1, ENSG00000231856, TCEAL3, MIR584, RN7SL744P, AC012442.1, AC090286.1, LINC01016, XK, ENSG00000258870, ENSG00000214106, LOC124905119, RNF44, CSTL1,
ENSG00000227540, SAP30L-AS1, LIPC, AC023137.1, CCDC88C-DT, PDE9A-AS1, ENSG00000264655, B3GALNT1, GTF2E2, MIR4638, AP002761.2, AHRR, PIK3CB, ENSG00000242272, ENSG00000280302, ADARB1, ENSG00000279266, ENSG00000275613, ENSG00000180610, ZYX, SLC19A2, ARHGEF39, EXOSC5, ENSG00000272081, PHLDA1,
ENSG00000232230, WDR31, NCALD, GUK1, VCAM1, BUB1, NADK2, ENSG00000223672, UBL4B, ENSG00000242849, SLF2, CAMP, TTC28, RNU6-1055P, MYOZ3, ARL6IP1, KIAA0040, CZIB-DT, CATSPERZ, IFT172, USP42, CLCC1, NMBR, KIR3DL1, ENTPD7,
ABCC1, AGPAT2, RNF141, NECTIN3, PRSS3, RAET1K, AC005523.1, DLST, LINC02997, PDE6G, PEAK1, AC073263.1, OSGEPL1, SPNS1, ENSG00000274500, RPP38-DT, COLCA1, CDC34, CHRNA1, ENSG00000259080, ENSG00000259493, SLC9A7P1, AC100871.2, XRCC3, SLC25A6,
OSER1, KIAA1143P2, SNORD49A, CLEC2L, CYP2C9, CHROMR, AC131009.2, SPRYD4, SYNE4, SLC28A2, MAPK6, VWA5B2, AC093766.1, CLHC1, DHPS, SNCAIP, MIR9-1HG, ZNF488, MIR3155A, FOXK2, RPS5, RN7SL675P, CRYZ, RNU6-468P, ZNF423,
ENSG00000273299, DEPTOR, NPFF, PCNPP2, OAZ3, GPRC5C, TUBGCP4, ENSG00000283332, PI4KA, BEST1, SYDE1, HMCES, IMPA1, AL031687.1, AQP5, SLC5A2, MRPS31P5, IPO4, ARL16, SCAMP4, PRSS22, MIR454, CDK5, WDR4, FTSJ3,
RPL31P6, AC008280.3, ENSG00000253496, RPL18A, AF067845.5, ADIPOR1, CLYBL, ENSG00000246263, ENSG00000230022, ENSG00000270475, RHOF, SLC44A2, NOS1AP, SPRED2, KLHL28, ACADSB, TUBAL3, NACC1, TBCB, TMEM160, SNHG31, H2AC20, RFC2, IFT70A, AC131235.3,
SYTL2, ENSG00000253213, RBIS, AKT1, TMEM229B, FBXO34-AS1, CAPNS1, RPS16, PTPN11, ROSSALIND, AP006287.2, NPSR1, PLK3, UBE2E1, ENSG00000238085, ENSG00000270257, MYDGF, FOXRED2, RNA5SP245, SKI, OTOP1P1, OR6V1, ENSG00000275294, TAMALIN, ENSG00000216676,
CXorf65, AC109927.2, LCN8, ENSG00000235189, TMEM53, ENSG00000224418, FBXO38, PGD, STOML2, HEYL, AC110769.2, RPS26, ENSG00000257953, BBX, ZDHHC7, LRRC8D, S100A4, PLEKHG4, LOC124903567, MAGEC1, COL6A3, RXRA, AC003681.1, MRPL48, CYP27C1,
ABHD3, DPH5-DT, MED28-DT, ZGRF1, GPT2, GRN, LOC124905266, GDAP1, ENSG00000272556, DIDO1, KIF13B, ENSG00000248986, WHR1, BKGD, ANKRD30B, WDR27, PAOX, PLXNB3, ZSCAN5A-AS1, ACTN3, AKAP19, EID3, FAM135A-AS1, LMNB2, NKX6-3,
ENSG00000140650, TPBGL, HIBADH, AP5B1, KBTBD6, LINC02154, ENSG00000253919, STXBP3, AL022323.3, SLC25A22, SNORA77, FAM86C2P, BRK1, GIMAP8, STXBP1, PRRG4, MIR941-1, TLCD5, RUBCNL, BAG3, NOXO1, ENSG00000267642, AP001267.4, ACTR6, RNA5SP22,
ZIC2, SNORD83A, RBM24, SLC35B4, OAS3, H4C4, ELFN2, MELTF-AS1, CA5A, SPAG6, B3GALT6, LOC105371279, GSTK1, SIRT5, COQ4, BSN, SARS2, TSPAN10, CFAP184, FARP2, RPL5, ABCA2, FLJ46284, FH, IGHD3-9,
ENSG00000269026, G6PC3, CBX2, C9orf47, GABRQ, MLF1, CTU2, AC007384.1, METTL14, RNU6-882P, MIR6798, BEND6, HMGA2, SARM1, RNY1P12, LOC107984588, PPM1M, MARCHF3, FBLIM1, MAP9, PRELID3A, IFI27L1, AL137802.2, VMA22, ZDHHC21,
HILPDA-AS1, MRFAP1, RNU6-101P, ENSG00000239405, AC093503.1, AC019197.1, AC092117.1, AP4E1, UNC5A, NADSYN1, BRD8, MLH1, TPI1P2, HOXC10, AP001469.3, UXT, ENSG00000253669, EFNA4-EFNA3, POU6F2-AS1, OLFM1, LRRC36, TTLL11, TCF3, CPT2, AC099329.2,
EPB41L4A, ENSG00000272277, ATP5MFP1, OR4K1, ENSG00000239527, FOSL2, ABCD1, BFSP1, MAPK6-DT, ENSG00000253379, APOO, RBPMS2, PADI3, RSBN1, ARMC2, HCRTR1, AC092140.1, LOC102724023, LRRK2, DPF1, ATP7A, FOLR3, EXTL3, PLPP5, SLC26A9,
MAP7-AS1, ENSG00000269303, PGLYRP4, GLS, EIF2AP1, ENSG00000226659, UGT1A4, PRR4, AC002470.1, LINC00606, ANO7, SP7, CCDC117, ENSG00000230098, NKX1-1, ZNF585B, AC010538.1, FRMD4B, VPS13D, ENSG00000279430, RN7SL432P, SNORD104, ACSS3, KIFC3, BNIP2,
MBTPS1, MYPOP, AC005774.2, MEGF8, CCDC92B, OGG1, NOC3L, PECAM1, COLQ, CDC23, AC093152.1, RNU6-1039P, CCDC184, SLC2A9-AS1, DNMT1, GSTA4, RUNDC3B, LINC02281, ZNF334, MIF4GD-DT, RNU6-917P, ENSG00000255838, ITPRIPL2, JRK, LOC93463,
LOC124904411, DENND2C, ENSG00000259683, LINC01686, AC137630.3, RPS14P1, MTCO3P47, MKNK2, SNX6, MBNL1-AS1, WDR59, RNU6-55P, YEATS2, MID2, ENSG00000228835, PCAT19, BIRC3, AUP1, ZEB2, APMAP, ENSG00000261202, SUGT1-DT, AC053503.4, ENSG00000233639, RNPEPL1,
RN7SL213P, ENSG00000257341, ENSG00000229590, MIR6090, AL139035.1, MRPS5, TAL1, LOC105371956, SCLT1, PRAF2, MAP2K4P1, SBNO1, CCDC148, NBAS, LINC02125, FAM3C, DLC1, GPER1, RNU6-1043P, ZNF66, HDHD3, CHD3, SKOR1, LACTB2-AS1, PEG10,
ENSG00000204055, FAM120AOS, SPATA6L, RABGAP1L-DT, LY6H, COG2, AL359397.1, LINC01433, TPM1, POLR1F, L1TD1, PRMT1, FGF9, LOC100288637, SH2D5, AL359711.2, MOCS2-DT, CCDC38, SLC29A2, PPP6C, OAS2, LIPE, DCDC2B, ENSG00000277468, KIR2DL1,
ASXL2, HMG20A, RAB11FIP1, ASIC1, USP41P, AL022323.2, ENSG00000260081, TRMT10A, MAFF, C2orf92, NDUFS7, AC018761.2, PCNX4, HSPA1L, PODXL, THEM6, BOLA3, LINC02623, IL23A, Y_RNA, ZBED3-AS1, AC068987.2, AL109811.4, RN7SL68P, MYOZ1,
ENSG00000237888, AF131215.5, UNKL, AC011978.2, RNFT1-DT, FANCI, SLC16A6, ZNF620, CYTOR, RSF1, CD101-AS1, USP50, SLC61A1, TRPC7-AS1, ENSG00000253182, PTPA, ENSG00000232504, CCDC33, ADGRG6, TAF10, POTEJ, PDGFRB, STUB1-DT, FAXC, TEX2,
RPSA, CELSR2, ENSG00000271200, ENSG00000177337, RNU2-14P, PSMA6, ENSG00000245904, CTDSPL2, EBF2, SEMA4D, CNTN2, GATD1, ALLC, UBE2Q1, HYKK, ZNF554, SLC25A24, KIFBP, SPCS2, CBLC, TNFRSF14, TSHZ1, PGRMC2, LIPC-AS1, VXN,
SLC18A3, TEAD1, GGACT, DRD1, EBP, STIMATE, PLEKHM1P1, ZSCAN16-AS1, ZFP36L1, RPL26L1, AC008080.3, BUD13-DT, AL592071.1, ARL6, SNX25P1, RCAN2-DT, AP2M1, HUS1, MRPL17, SRR, PIM3, FBLN7, AC074257.1, ENSG00000271500, AP001062.2,
MCOLN1, FLNA, LINC01285, SACK1F, KRTAP12-1, ENSG00000270316, KRTCAP3, DEF6, FAM221A, TGFBR2, DAGLA, CHRM5, GOLGA4, FCER2, ZNF606, PIGA, ENSG00000271219, SESN3, NEO1, MAP3K15, NOM1, ENSG00000176700, POLR1B, CDKL3, DANCR,
ZNF569, AVPR1B, CYTH1, RPA4, UBE2W, ENSG00000271581, EFNB2, ENSG00000281137, ENSG00000279649, ENSG00000231207, VAV3-AS1, ENSG00000223791, ENSG00000256073, AZGP1, PPP1R10, PTH2R, ENSG00000263682, MIS12, ENSG00000277108, SDHAP4, KIAA1191P2, SLC4A4, LINC02724, SPART, SNORA48,
ENSG00000280161, ADIPOQ, PTPRO, PRKAA1, HTR4, HOXC9, CCL13, GNG13, FIGLA, CDH23-AS1, ENSG00000226054, MIR365BHG, RBM12B-DT, ENSG00000253477, ENSG00000266997, CYP51A1-AS1, AC005828.4, ENSG00000248708, AC005586.2, PRKACG, N4BP3, ESPNL, LMF1, MIR6892, NKX2-2,
LOC124902727, TIMM22, GTF2A1, ULK2, TVP23A, THOC1, AC134682.1, ENSG00000260173, OLFM2, ENSG00000229906, ENSG00000258793, NEU4, LINC01275, USP19, PDSS1, RNU6-405P, CERS5, RSPO2, COP1, GOLGA3, DTWD2, PSD3, CPNE8, ATRX, AC007950.2,
PANK4, SLC15A3, PPIL6, LINC02766, IQSEC3, RAB11B-AS1, RPL32P3, HDAC11-AS1, NOL11, ENSG00000269139, ASH2L, OPN1LW, BABAM2, CYP3A43, SLITRK3, ENSG00000273724, ENSG00000258728, ENSG00000254733, HTT-AS, LARGE1, PHB1, ODAD4, EPHB3, ENSG00000255606, STEAP3,
BAIAP3, SEC22C, NNMT, KCNQ1, METTL14-DT, TMEM127, ADAM22, TCF25, STX16-NPEPL1, AC126177.3, RNU6ATAC, FBXW9, ENSG00000273497, TRIM16L, EHMT2, DIP2C, CREB3L2, LAPTM4B, HNMT, GABRG3, TCP1, DGKA, CACTIN, PIGBOS1, DSC3,
LINC02288, PTGR3, PPM1A, ACSM2A, ENSG00000260498, RNU6-703P, LINC01490, RN7SL329P, TMPRSS11E, ATP5MG, ITIH3, ATP6AP2, WRAP73, CHN2, PIAS1, ENSG00000262302, SASH1, TMOD1, MYADM, CTSH, AL162274.1, BNC2, FUZ, CENATAC, ENSG00000262772,
LINC03235, ENSG00000252690, ENSG00000224334, UCMA, RCAN3, PGBD1, OLFML1, NRAD1, SERPINF2, EGFR, VAMP8, AC114803.1, NKAIN4, TAB1, ATP6V1A, SON, ENSG00000259522, ENSG00000257924, IGF2R, PATL2, RAMP2-AS1, ENSG00000283515, LGALS12, AP1G2, PARP12,
C3orf18, GALNT6, CYBB, ENSG00000267239, AP000692.2, DGCR8, NOA1, COLGALT1, TM4SF19-AS1, PHRF1, ITGA2B, ENSG00000224822, PRKRIP1, CCDC175, LIN54, WDR13, LINC02082, ENSG00000282968, ENSG00000201533, LHFPL4, TMEM92, AC078852.2, FAM110C, CCDC159, LURAP1L-AS1,
ZNF527, ELOVL6, RAB30-DT, PCSK9, STYK1, ENSG00000204352, AL157392.3, MTERF3, STX18-AS1, ENSG00000214826, AC002401.3, TCOF1, STK31, RNA5SP152, CACNA1B, RUVBL2, CHD1, CA5B, ETFB, TNFRSF10A, GXYLT1, STKLD1, ENSG00000268230, ENSG00000200304, DCUN1D2,
RHOG, ENSG00000272438, ENSG00000237017, FALEC, LINC01962, ASB16-AS1, ENSG00000223436, ENSG00000267395, HPS6, TRIM71, SPEG, RPL21P122, TRMT112P2, POLI, OR2V2, ZNF439, ENSG00000257319, RN7SL480P, AC018450.2, ENSG00000267799, ZMAT1, MIR4520-2, ODF2L, GUSBP1, TMEM242,
SRSF8CP, HMSD, NSMCE1, ZBTB20, PLAUR, AIRE, SPATA7, PARLP2, FANCL, ENSG00000240490, SUOX, AC245014.3, FAM3B, AL442638.1, ENSG00000223419, LOC124904917, KCTD9, AC121338.2, ENSG00000280051, CHRM1-AS1, TSKS, FMNL3, MHENCR, HSPA5-DT, LRRC63,
NAV3, ENSG00000204188, AC078795.2, KLHDC8B, ACAD8, KDM3A, NAALAD2, YPEL2, BFAR, ENSG00000235424, METTL25B, MARCHF6-DT, HOMER1, ENSG00000230216, AP1M1, MIDEAS, METTL4, LRRC7, PSMC3IP, MIR4281, CC2D2B, NCK1-DT, SNRPD1, WIZ, AC145423.3,
GLIS2, TXNDC15, BICDL1, RF02164, ZNF33B, MIR3667HG, FTH1P10, COX6B1, MPP1, C6orf120, NEFM, LINC02729, ENSG00000258507, MIR212, CHST12, SSR2, DHX57, N4BP2, GFER, ENSG00000229400, KCNK4-CATSPERZ, ENSG00000274272, KHDC1-AS1, CYP4F22, RAN,
SRRM1, RAD51C, ENSG00000151611, AHCYL1, THOC6, PJA2, AL034376.2, OR2H1, ZNF778-DT, UBR1, KCMF1, RPRD1A, MIR4715, CXXC1, FMO9P, ENSG00000119812, NR1I3, ENSG00000213711, DEPDC7, PPARA, MAST1, ENSG00000257818, ENSG00000242073, OTUD3, AL645941.1,
ENSG00000262831, ENSG00000283352, AL390763.1, VPS9D1, HCFC2, TRPC6, AC079949.1, ENSG00000233509, MEMO1, AC010271.2, BAZ1A, AC018695.4, SERPINE1, MFSD1, ERAS, KBTBD4, LOC105373314, LINC00112, ENSG00000282865, ENSG00000259424, ENSG00000279539, AC009097.2, BRCA1, ENSG00000282278, ZNF394,
SIRT1, USP33, IQCH, ZNF497, ENSG00000237138, ANKRD6, ENSG00000275015, AF241728.1, ENSG00000151067, AC022364.1, SLC16A9, AC092338.1, PCDHAC2, GPR6, LOC124904553, GREB1L-DT, LINC03064, TRIM6, POC1A, ENSG00000253455, CTSS, AC112236.2, ERVV-2, ZNF16, UBL7,
IPMK, SMIM23, CPS1, ENSG00000229988, FMC1-LUC7L2, ENSG00000266973, SYT17, C1QTNF9, STAG3, SH3BGR, AC104461.1, SHROOM1, SATB2, ZMYND12, VAMP5, SMCHD1, CEBPZOS, FSD1, ZDHHC11B, HAVCR2, RAB8B, MMP28, ENSG00000267506, ATP5ME, AL136141.1,
AC120498.10, NR5A2, CNOT2, MUC5B, TMEFF2, AC068205.1, ARPC4, PLEKHJ1, GTF2A1-AS1, SLC35C1, KSR1, FAHD1, HNRNPA1, XPA, EDA, CASS4, TUFM, CASTOR2, SEL1L3, AC025465.1, ANK2, KRTAP10-1, AC013565.3, LDAF1, MIR548H2,
GEMIN7, RAB3IP, AKR1A1, RN7SL596P, RPL3L, ENSG00000249069, DUBR, ENSG00000279993, INO80C, RPP38, KLRK1-AS1, AC051619.6, ZNF143, ANKIB1, LINC01742, ZBTB39, ENSG00000215440, DHX29, ENSG00000272367, WDR88, AC127496.5, RNU6-1322P, MIR4636, ING3, TIMM17B,
CPLX3, FCHO1, ENSG00000224003, ENSG00000234159, LRRC4B, ANKRD40, RPL39, ENSG00000158747, LINC02363, MIATNB, ENSG00000227508, GLUD2, BRIX1P1, CBX3P2, ENSG00000234894, ANKRD34C-AS1, ENSG00000105889, SVIP, LPO, OSBPL8, NLRP2B, ENSG00000250417, OLA1, DDX3X, ACTR3-AS1,
RNU6-640P, TSPAN9, HARS1, SNORA38B, IFT54, ENSG00000274167, UPK1A, ENSG00000280129, GATM, MRPL51, LINC01485, PMM1, MIR4675, MED13L, LINC01228, ENSG00000279907, BARHL2, ZMIZ1, PSME3IP1, FOXP2, ZFAND2A, ANKRD29, AP4M1, AC138904.3, LINC01011,
CWF19L2, AC100791.3, GOLGA4-AS1, JUP, MAP3K20, SIDT2, GSTO2, MIR548V, CDPF1, ENSG00000233028, IFT43, ENSG00000258748, RN7SL3, ENSG00000249741, LINC01637, FOXO1B, ENSG00000267905, VPS29, ENSG00000281126, ENSG00000255568, ENSG00000277602, AL162391.1, CIC, AC023906.2, TBKBP1,
AL450344.3, ISL2, MAFG-AS1, SMARCC2, ENSG00000256407, RN7SL200P, AC013549.3, VAV3, ENSG00000220924, RPL23A, FLT4, ENSG00000229999, EFHD1, SNHG26, AL161772.1, RPS25, ACTL6A, CD276, LTBP3, SLC51B, ENSG00000248121, RAD54B, EPIST, B4GALNT4, MTERF4,
FIRRM, KU-MEL-3, TNKS2-DT, LRRFIP2, HDGFL2, DDX21, NDUFV2, GPNMB, BAZ1A-AS1, AP1S3, ENSG00000224277, SPPL3, MSMO1, ENSG00000255330, AC025580.3, ENSG00000280175, ENSG00000228674, SHE, NAMPT, ENSG00000242507, MMEL1, ENSG00000225979, ISL1-DT, TLCD4-RWDD3, LINC01944,
AC015574.1, TRMT1, LGALS3BP, ENSG00000227842, PEPD, ENSG00000270281, DHRS1, GET1, AMT, THEM4, ANO9, ASGR1, FNDC1-AS1, USP45, LOC101927609, HARS2, LINC02652, ENSG00000259060, SLC27A2, ENSG00000181101, ACTR1B, DNAH17, ZNF652, FAM178B, RPAIN,
ENSG00000225806, DDX39A, FAM111B, RALBP1, AL021408.1, AP005432.1, RTRAF, PLPPR3, UCHL5, CLCN7, TMEM144, MRPL39, AC096721.1, TTBK2, AGO4, STPG3-AS1, ENSG00000280023, SELP, RANBP17, ENSG00000270503, LOC112268198, SLC26A7, HMX2, TMEM130, LOC124900383,
ABHD18, LOC107984948, WDR70, MIR487B, CHTF8, PRCP, SLC16A8, GSTZ1, TAC1, SBNO2, PLA2G4B, UQCC1, CACHD1, SDK2, KC877392.1, PDE7B, GRIN2C, DDX11L2, ENSG00000257402, WWOX-AS2, ZNF256, ZNF462, TINAGL1, ISYNA1, TMEM169,
ENSG00000263311, AC092447.8, ENSG00000261226, ENSG00000226242, SLC2A14, MIR4783, ENSG00000268116, ENSG00000227141, NUP42, TPD52L1, ENSG00000257359, ENSG00000225613, PPP1R14A, PHLPP1, ENSG00000234624, RN7SL832P, CHI3L2, MIR190B, MGST3, HSD17B2, BAX, ENSG00000229087, PLPP6, SMARCA4, FCMR,
CILK1, ANGPTL8, ENSG00000260714, CHURC1, ENSG00000237206, UNC5D, ENSG00000236281, TTLL7, TNFRSF11A, LRRC74B, CDC14B, MIR1245B, TAFA2, LTBP4, ARID4B, ABCA9-AS1, ENSG00000280194, CEP104, HDAC7, PITHD1, RNU6ATAC41P, GPSM3, DPY19L2P3, DPP8, ENSG00000260584,
LINC02609, ENSG00000226472, ENSG00000269110, ENSG00000258658, ENSG00000197445, NSMCE2, HCCS-DT, ENSG00000278954, FUT7, SSR3, RNU6-307P, ENSG00000259022, CLEC12A-AS1, ZNF627, TNFRSF12A, AC024651.2, LOC124900414, ENSG00000230124, PARP2, CDH18, CUL1, SPTSSA, AC015936.2, COL8A1, ATP1B3,
ENSG00000280104, ARHGEF3, KLHL9, RNU6-456P, ADGRL1, HLA-J, AC245100.6, ENSG00000269388, COLEC11, CYB561A3, TXK, MIR8073, AARSD1, EPHB6, TSSK3, ARPC1A, FGD5P1, PCSK7, BLK, LOC124905040, MIR640, DNAJC9, AL049874.3, KRT18P13, FLOT1,
KYAT1, PRDM12, CLIC4, ATF2, HBM, LINC01711, CBLN4, ST13, ADAM32, SF3B5, ANKDD1B, ENSG00000237494, KPNB1-DT, MSX2, SYTL5, RO60, AC026950.2, KLHL25, CPSF4, RNA5SP384, NR0B1, CYB5R4, GPHRA, ZBTB17, NECAP1,
ST6GALNAC4, MIR4453HG, ZNF281, RNU4-58P, AC125494.3, ENSG00000258101, LIG3, SCARB2, AL121987.1, DAB2IP, TMEM82, ACHE, IGSF9, SLC39A6, FBXW4, ENSG00000279363, HOXD3, AP005329.3, ILF2, FMR1-AS1, TIMM50, PAM, MIER1, GJD2-DT, MFSD12,
LINC00563, CAMK2D, SRA1, RNVU1-3, RNU6-645P, AL121578.3, SMIM43, ENSG00000253258, AKAP6, AC245519.1, SNHG32, IFNL4, ENSG00000225513, UNC13D, TNS3, LRRC77P, ENSG00000251298, AC008875.1, ENSG00000279836, RNU6-807P, AL132712.1, LMBRD1, ADAMTS16-DT, ENSG00000261965, MYO5C,
MYL6B, ENSG00000253553, LINC01819, DNPEP, NIPAL3, MET, DHDDS, FSTL3, RARS2, ATG12, MIER3, SERPINA3, SEC24A, TTL, ENSG00000233613, AC124944.1, ATF3, DENND6A-DT, ARHGEF18, TMEM203, CASC2, MAPDA, FOXN3-AS1, HAUS4, RPL31P11,
RNVU1-2A, DDOST, AC005920.4, CT62, AL645608.4, POLL, HARBI1, PIGF, H3C9P, RBFADN, ENSG00000234115, AL358115.1, CSNK1G3, AC103925.1, ENSG00000227799, USP7, AC100793.2, AC139530.3, AC010551.2, EZH2, MT-ATP6, SOCS5P1, AC083864.1, DOCK2, SERINC5,
ZNF512B, TAX1BP1-AS1, SEC14L4, LMCD1, ACYP1, MIR1302-3, MIR8067, MRPS22, ENSG00000231513, PALMD, AP003174.2, RNU6-1307P, ENSG00000267116, MRS2, ENSG00000279699, REEP5, AC093725.2, NUP214, ZC3H14, ENSG00000274817, CCN5, SPECC1, TAF1A-AS1, SFTPB, RPL10P8,
TRH, ASXL1, ENSG00000268643, PPRC1, LOX, LINC01775, U2SURP-AS1, SAFB, RPL35AP4, ZNF548, ENSG00000240416, JCAD, MEIKIN, AC026458.2, LINC00964, AC087749.2, TMEM167B, ZNF619, KRT4, PARP9, TSEN54, MST1R, GAK, ENSG00000254187, COX8A,
ENSG00000279703, TRAV9-2, SNORD2, LRRC59, CHMP3, DACT3, STX18, PRKACB, AL161756.1, MIRLET7E, HM13-AS1, ENSG00000258086, MAN2A1, GALNT18-AS1, ZFP28-DT, ZNF826P, GP1BB, IGBP1, SLC38A1, SDHAF1, MCC, ENSG00000233547, SLC45A1, RNU7-186P, ASAH1,
MRPL27, SH3BP5L, ENSG00000146147, FAM86KP, WDFY2, ENSG00000224425, RNU6-925P, RPS6KA1, RPL37, ENSG00000213999, ABI3BP, RAD18, ENSG00000188086, AC084871.1, RPTOR, CARD14, ENSG00000268804, ENSG00000259164, C16orf86, MIR3678, CAPS, AL359258.2, YEATS4, SNHG4, ATP1A4,
PCGF3, BCAS4, IPO13, AP004550.1, HID1-AS1, MAN1A1, MRPS34, NRG3, ZNF559, AHI1, KCNC2, CRIM1-DT, TMEM80, ENSG00000271335, REV1, SRPRB, ENSG00000227154, SNORD92, SERTAD1, DPH5, PODXL2, AC007656.2, CDH24, TFAP2C, C3P1,
RGS6, WNK4, AC018761.1, CHKA, ENSG00000120709, AL161937.1, MRPS21, RPRD1B, AC123912.2, RNF212B, FAM151AP1, ENSG00000248336, CLUHP3, GPR176-DT, DCP2, WDR36, AP2A1, H2AZ2-DT, LOC124904778, MYRF, PNMA3, RRM2, NCMAP, JMJD4, TMED7-TICAM2,
AL513320.1, FGF3, EML2, AC080013.3, ZNHIT2, AASDHPPT, ENSG00000280671, AC026464.2, CCNB1, LINC02703, POGLUT1, DECR2, SYPL1, ENSG00000218803, AC108673.3, ENSG00000249240, TMEM214, ENSG00000280054, RN7SL350P, AIFM1, UBR5, PRDM8, CKLF, LHPP, STK11IP,
ENSG00000197099, AC128709.1, LOC124900423, ENSG00000249669, ENSG00000236107, POLG-DT, PLPPR2, RTF1, NCOA1, LINC00343, YIPF6, ENSG00000227766, ENSG00000245662, ENSG00000258048, SETD5, KLHL42, RPS23P9, ENSG00000241358, ENSG00000270982, ANKS4B, FAM120B, SYCP2L, CYBRD1, SEL1L2, NIPSNAP1,
SLC4A3, RGS14, TM9SF2, AF121898.1, EIF2AK3, PTCD2, SETX, LTB4R, AC005726.3, FDPS, HBZP1, LINC02201, AL031848.2, B3GAT3, CCDC28A, BLOC1S6, DLG2, TMEM229A, DNAJC1, NBR1, GFAP, ENSG00000256969, ATPAF1, BCL11A, RNA5SP21,
MXD1, GALP, CHADL, FOXI1, SMC4, ENSG00000273291, NOP2, GIPC2, AC004803.1, PDIA6, DARS1-AS1, GK, TMCC1, RECK, WNT3, ECRG4, ENSG00000235685, ENTR1, NTMT1, AC090229.1, AC004241.4, SAMD13, NAMPTP2, NUDC, SLC47A2,
PIRAT1, TRCG1P, SLC6A1, EHHADH, JMJD4P1, FAM86C1P, SIM2, LINC02473, AL020996.1, WDR48, AC005332.5, STC2, CCDC71, RNF130, DIPK1B, AC116348.3, ACSL1, ALDH1A3, KIAA2013P1, AL121906.1, ENSG00000213761, EXTL2, PSMC6, TRAPPC2, HOXC6,
MT-TY, MLNR, SSR1, ENSG00000280308, TIAF1, VIPR2, CENPU, ST3GAL5, DGLUCY, CD72, FOXD3-AS1, MIR4695, YTHDF3, ANKRD11-DT, ENSG00000229118, HSF2BP, MCM8, ENSG00000216740, RN7SL381P, MYOCD, TICAM1, ATR, AC027335.1, RPS2P31, ENSG00000268723,
ENSG00000259556, MIR638, KDF1, GDAP2, STAM2, HES4, ENSG00000235064, KIF26A, ENSG00000258273, ENSG00000271779, AC109322.1, SGK1, ENSG00000260526, SH3TC2-DT, FAM241B, AC091167.5, ARMCX3, ENSG00000256943, CACNA2D4, ESR1, CDIPTOSP, DUSP1, Z95114.4, TRAK2, SHANK1,
RCN2, VNN3P, RNF139, MIR6868, MCF2, AGBL5, PCDHAC1, ITPKA, TADA3, LARP7P1, GLB1, MGMT, EYS, RIC8B, PVT1, RNU6-179P, AC005837.4, ENSG00000279283, MIR6799, PTPRC, AC018638.7, TNFRSF1A, CTSE, UBAC1, ECI1,
SLF1, AL365361.1, TUBB3, AL133551.1, COL22A1, ADGRA2, AC010327.5, LYPLA1, PLA2G7, DMPK, MORN2, RAB5C, RPS2P17, ENSG00000259108, ANKRD36C, PNISR, USP3-AS1, PTOV1-AS1, LITATS1, FLJ38576, MRPS10, ENSG00000280231, DSCAML1, CDKN2B, CRABP2,
MRPL10, RNASEH2B, BMX, LARP1B, ENSG00000279708, IFI30, ENSG00000267383, CFAP69P1, UBE3A, LARP7, SCNN1D, VPS11, ENSG00000283143, ITGB1-DT, ENSG00000227382, POU3F3, MTDHP4, C3orf70, ST7L, IL11RA, DENR, TMEM271, LOC392266, SYDE2, ANO4,
GTF2I, QSOX1, ITPR3, ELOVL2-AS1, GALNT18, TSGA10, RINT1, ENSG00000229131, TOLLIP-DT, LINC02710, SLC39A13-AS1, LRIG3-DT, MALAT1, AC025287.2, SNORD115-22, ACCS, SLC38A9, SLC13A4, SLC9C1, CDC42, SPATA6, RMND5A, FGA, CCDC74B, EIF3F,
ITPRID2, AK4, USP48, TLL1, MAP3K2, MINDY3, ZNF34, ENSG00000248993, CDK9, HEMK1, PRXL2B, LINC02352, RN7SL1, MIR3661, NGLY1, CRYGEP, MYO1H, AC103949.1, RN7SL823P, EXOC3L4, MIR3912, CHST14, F7, GATA6, MT-ND4,
ZCCHC2, AC016957.2, ENSG00000260395, C22orf46P, CC2D2A, LINC01108, BMPR1A, SLC10A3, DCP1B, ATP2B1, KCNQ1OT1, TMPPE, CAPN1, ADAP1, ZEB2-AS1, H2BC6, PTENP1-AS, ENSG00000266950, POLR2K, RNU6-268P, STX3, MRPL9, KDM2B, ENSG00000231362, ENSG00000234281,
CDCA5, FKBP8, ARSB, RBM43, TIMP2, ELMOD3, SMURF1, SMTNL2, FGF22, AGL, TBX6, OTUD1, ENSG00000253364, FYTTD1, GCGR, AC027237.4, SPATA41, ANKRD46, KNOP1, ENSG00000250282, WASF3, AL049612.1, HSPE1-MOB4, ERCC6, CXADR,
APBA3, ENSG00000280392, TIRAP, VPS52, UPK3B, ENSG00000278451, HOXB9, APLF, LOC100420226, ENSG00000255050, FAM111A-DT, ENSG00000225398, ENSG00000283142, ENSG00000261759, KIF16B, CDH7, AL137071.1, HMOX2, PPL, LOC124900179, CRYBG1, ENSG00000228551, AC022447.5, PAK1, TOM1L1,
CIMIP2C, LINC01271, EIF5, AL513164.1, SRXN1, KRTCAP2, GTF2IRD1P1, LONRF3, BCL6B, ENSG00000267629, NANOS3, ENSG00000267340, UCK2, CLDN14-AS1, AQP8, ADAM30, AC110285.6, ZNF691, PRKAG1, ZNF574, HMGB1P43, BTNL12P, ENSG00000282840, ENSG00000234629, NR0B2,
BPI, AC078846.1, SNX10, PRRT4, SEC61G, ASS1P7, C8orf90, CPXM2, LOC100420990, GAB1, RPL7AP37, PPDPFL, ENSG00000255669, LOC285804, ATXN7L3B, ENSG00000253395, SCG3, CERS2, MRPS23, LINC01451, C4BPB, PTPN4, LOC124907725, ENSG00000257230, FAM168B,
LINC00536, SOD3, MORN1, KBTBD11-OT1, EPB41L4B, CEP350, DIO1, ATXN7L2, ENSG00000224540, GALNT7, STON2, FBXO11, ENSG00000233524, GFM2, TMEM243, SYNM, LCN12, AC010907.2, DHRS4L2, HNRNPUL2-BSCL2, GOLGA6L7, TMX3, PRDM9, RNU7-8P, LOC124903670,
ENSG00000267737, EEF1A2, ZEB1-AS1, SNORA70J, CHRM1, EIF1AX, MOSPD2, RNF144A, PWWP2A, SPATS2, INHBA, SAE1, LINC02985, SUSD5, AL021878.2, ENSG00000234534, NRSN2-AS1, SLC67A1, KCNAB1, DNASE1L2, ENSG00000238141, PTPRS, CNOT4, CHAC2, EPHA5-AS1,
RNASE8, EVA1A-AS, TMEM132B, PCSK1, HCK, PRICKLE2, PPP3CA, BCAR1, LOC124904478, WIPI1, ENSG00000271040, FRS2, NLRP14, CCL20, RNVU1-28, GGCX, LINS1, ENSG00000259251, AC025437.4, ENSG00000256950, PPEF1-AS1, PINX1, RANBP3-DT, ENSG00000253840, RAP1B,
ABHD6, FAM167A, ENSG00000174840, MIR6076, ENSG00000265758, NFE2L2, NPL, AC145207.7, ENSG00000233684, TRPV1, COL1A1, VAV1, MISO1, CEACAM6, AC103809.1, AL353801.3, PRELID2, ENSG00000249189, RAP1GAP2-AS1, ENSG00000280426, ENSG00000257921, RLIG1, MTCYBP27, AC084036.1, ENSG00000280852,
EMC10, ENSG00000280257, QRICH1, ARL2, PSMC3, PCP4, ENSG00000181222, KRT36, IL13RA1, EZR-AS1, RNU6-728P, LINC01258, NCLN, ENSG00000223612, PAX9, ZDHHC24, HSPD1, AC026471.4, ZBTB24, C5AR2, AC022098.4, ATP5MGP3, ENSG00000237130, ARHGAP45, RPL12P6,
ABCC11, EME1, VPS51P11, ENSG00000231162, ENSG00000279730, AL136131.2, ENSG00000216475, LOC124901990, H2AC6, MAGOHB, ENSG00000232807, NEB, ENSG00000260729, CLIP1, UNC13B, SLC32A1, CYP2B7P, ASZ1, ENSG00000237753, AL031432.3, ARFGEF2, ENSG00000244331, NEK9, ZNRD2, UBXN11,
SEPTIN7P7, AL135960.1, ZNF669, IER5L, ENSG00000258957, ANAPC11, RNF214, GFOD2, FBXO9, FOXN1, IMMP1L, MTHFD2L, AL450468.2, ADISSP, EML5, PDSS2, CPNE7, PTGER4, MIR4736, WDR24, MRPS7, ATG10, PTPRM, LILRA5, ENSG00000267654,
SLC30A8, ENSG00000265794, SLC7A6, ENSG00000118976, IFIT1, BLOC1S1, CSF2RB, H4C8, ENSG00000265798, DNAJC30, FAM107A, AC099811.1, RPLP0, GNB1L, LYST, AC007342.5, TMEM191C, SAV1, RNU7-195P, DCP1A, TMEM238L, ENSG00000256925, CHTF18, ENSG00000254376, ZPLD2P,
GVINP2, SLC38A5, AC083836.1, LINC02356, RPL31P60, ATP2A1, OAZ2, AC011450.1, RPUSD4, ENSG00000233806, ENSG00000279799, SLC46A3, ENSG00000283220, PAX5, ARL14EPL, MIR4328, SIGLEC9, MIOS, LINC00310, TMEM208, SIRT4, CAMLG, GSTO1, PABPC4, PLK4,
NKAIN3, LOC124906209, TMEM125, GNG5, PTPRJ, RCVRN, SFRP1, LRRC37B, DAAM2, NDUFB4, DOCK7, SLC50A1, ENSG00000258608, SLC9A1, MRPL54, ENSG00000244361, ENSG00000236555, AC005606.1, THAP6, CHRNA4, VIRMA, SNHG20, EMC6, PLEKHA7, TTC12-DT,
LEMD1-DT, TIMM8A, CACNA2D3, MAP1LC3B, SSTR2, NIPAL4, AC104389.5, ENSG00000278592, DCDC2, SLX4IP, ENSG00000219700, NSA2, CBX8, PARP16, RBM44, MMP19, PRCD, CPA1, N4BP1, ZNF578, ZNF223, KCTD19, ENSG00000169093, MIR548D1, SAMM50,
SAP25, AL137856.1, ZNF641, GMNC, BRIP1, RDX, NME1-NME2, KHDC1, AL132640.3, SHROOM2, ENSG00000266904, JPH2, ENSG00000235945, ELL, MIR548AL, ATP10A, ELMOD2, TTC23, ARF5, C2orf76, ENSG00000270889, SMCR2, RNF20, JPH1, ENSG00000201010,
ULK4, PLCL1, ADCY1, ICAM4-AS1, NAPA, METAP1, ZNF771, ZNF430, CFAP298, HMGB3, LINC01115, DLGAP1-AS6, RGS7, CDC16, ENSG00000283563, TRAJ7, SIAE, NFKBID, IREB2, PRTN3, CDIN1, PAPSS2, BCAT1, DPP7, SGMS1,
C11orf65, CTDNEP1, LINC02204, ADAMTS2, RPL31P25, AC022098.2, LOC124904048, NACAP10, ITPR1, AC021739.2, AC027575.2, LOC101928499, FCF1, GJB2, PHF20, AC123595.2, CDC25A, ENSG00000189089, CATSPER4, VN1R13P, GDPD2, NPY1R, C19orf73, MEAF6, UBE2I-AS1,
MYO15A, ARHGEF26, RN7SL635P, SLC16A3, EIF3I, ENSG00000227513, VPS13A, EMG1-1, CT69, AC084864.1, CROCC, ATP6V0E2-AS1, RPH3AL, CHRDL1, MON2, PPP1R3C, MAPK8IP1, ADGRL4, AC116021.1, APTR, ENSG00000196826, IGF2-AS, BRAF, ZNF234, GTF2E1,
RNU5F-2P, UFD1, AIFM2, ENSG00000270714, IL15RA, BPIFB2, FAM131C, LRRC1, RNF4, HMGB3P29, AL731577.1, PAPPA, TIGD5, ENSG00000259347, SRI, POLM, AANAT, U2SURP, ENSG00000258680, LOC107986448, ENSG00000282024, HMGN1P32, NECAB2, ENSG00000271784, TCF7L2
